Set: 3Z-dodecenoyl-CoA
Species: Homo sapiens
Database: Harmonizome dataset HMDB Metabolites of Enzymes
Link: http://www.hmdb.ca/metabolites/HMDB04257
Set type: metabolite
Association: protein-metabolite associations by manual literature curation
Measurement: association by literature curation

Genes (103):
AASDH ACAA1 ACAA2 ACAD10 ACAD11 ACAD8 ACAD9 ACADL ACADM ACADS ACADSB ACADVL ACBD3 ACBD4 ACBD5 ACBD6 ACBD7 ACOT1 ACOT11 ACOT2 ACOT4 ACOT7 ACOT8 ACOT9 ACOX1
ACOX2 ACOX3 ACOXL ACSBG1 ACSBG2 ACSF2 ACSF3 ACSL1 ACSL3 ACSL4 ACSL5 ACSL6 ACSM1 ACSM2A ACSM2B ACSM3 ACSM4 ACSM5 ACSM6 AGPAT1 AGPAT2 AGPAT3 AGPAT4 AGPAT5 ALDH6A1
AWAT1 AWAT2 BAAT BCKDHA BCKDHB BRD1 DBI DBT DGAT1 DGAT2 DGAT2L6 ECI1 ECI2 EHHADH FABP2 FABP3 FAR1 FAR2 GCDH GLYAT GLYATL1 GLYATL2 GNPAT GPAM GPAT2
GPAT3 GPAT4 HADHA HADHB IVD LCLAT1 LIPC LPCAT1 LPCAT3 LPCAT4 MECR MOGAT1 MOGAT2 MOGAT3 NUDT7 PECR PPARA PPARD PPARG SCD SLC27A1 SLC27A2 SLC27A3 SLC27A4 SLC27A5
SOAT1 SOAT2 TRMO
